Disease: Infantile Hypercalcemia
Species: Homo sapiens
Database: Rat Genome Database disease ontology annotations
Identifier: DOID:9005216
Parent terms: is a hypercalcemia; is a Infant, Newborn, Diseases
Child terms with annotated genes: infantile hypercalcemia 2 (1); infantile hypercalcemia 1 (3)
Evidence codes: EXP inferred from experiment; IAGP association of genotype and phenotype

Genes annotated directly (3):
- SLC34A1 (solute carrier family 34 member 1): EXP from CTD
- ALPL (alkaline phosphatase, biomineralization associated): IAGP from ClinVar PMID:25741868
- CYP24A1 (cytochrome P450 family 24 subfamily A member 1): EXP from CTD

Further genes annotated to more specific terms (2):
KL, ZNF766
